Breast_Charafe-Jauffret09_28genes
Homo sapiens, GeneSigDB

Table 1a. Genes up-regulated in ALDEFLUOR-positive populations

Tissue: Breast
Study organism: Human
Platform: affy_U133Plus2
Source paper: PMID 19190339, Table1a1

Genes (28):
- RAD51B (RAD51 paralog B)
- TPRXL (tetrapeptide repeat homeobox like (pseudogene))
- CXCR1 (C-X-C motif chemokine receptor 1)
- EPPK1 (epiplakin 1)
- CYRIB (CYFIP related Rac1 interactor B)
- FBXO21 (F-box protein 21)
- CLIC5 (CLIC family member 5)
- GRK2 (G protein-coupled receptor kinase 2)
- RP11-474P2.2
- KLK3 (kallikrein related peptidase 3)
- PCNX1 (pecanex 1)
- RBM15 (RNA binding motif protein 15)
- NFYA (nuclear transcription factor Y subunit alpha)
- UGGT1 (UDP-glucose glycoprotein glucosyltransferase 1)
- WWOX (WW domain containing oxidoreductase)
- PNPLA2 (patatin like domain 2, triacylglycerol lipase)
- ST3GAL3 (ST3 beta-galactoside alpha-2,3-sialyltransferase 3)
- PSORS1C2 (psoriasis susceptibility 1 candidate 2)
- CD300LB (CD300 molecule like family member b)
- AGO2 (argonaute RISC catalytic component 2)
- TAS2R14 (taste 2 receptor member 14)
- AC116968.1
- COL11A2 (collagen type XI alpha 2 chain)
- CAMK2B (calcium/calmodulin dependent protein kinase II beta)
- ZFP41 (ZFP41 zinc finger protein)
- ARID1B (AT-rich interaction domain 1B)
- FBXL18 (F-box and leucine rich repeat protein 18)
- NOTCH2 (notch receptor 2)
